Disease: NEURODEVELOPMENTAL DISORDER WITH CENTRAL HYPOTONIA AND DYSMORPHIC FACIES
Species: Rattus norvegicus
Database: Rat Genome Database disease ontology annotations
Description: This disease is an autosomal dominant disorder characterized by global developmental delay, impaired intellectual development, seizures, distinctive facial features, scoliosis, delayed closure of the anterior fontanel, and nonspecific brain abnormalities.
Identifier: DOID:9007607
Synonyms: HDAC4-RELATED CONDITION; NEDCHF
Parent terms: is a Facies; is a Neurodevelopmental Disorders; is a Muscle Hypotonia
Evidence codes: ISO sequence orthology

Genes annotated directly (1):
- Hdac4 (histone deacetylase 4): ISO from OMIM; ISO from ClinVar PMID:25741868
